# mitochondrial intermembrane space

Organism: Schizosaccharomyces pombe
Source: Gene Ontology annotations
Aspect: cellular component
Evidence codes: IBA biological aspect of ancestor; IDA direct assay; IEA electronic annotation; ISO sequence orthology; ISS sequence or structural similarity

The region between the inner and outer lipid bilayers of the mitochondrial envelope.

Genes annotated directly (17):
- adk1 (adenylate kinase Adk1): located in, IEA
- atg44 (mitofissin Atg44): is active in, IDA PMID:37192628; IDA PMID:37540145 | located in, IEA
- atp23 (peptidase Atp23): is active in, ISO PMID:17135288
- ccs1 (superoxide dismutase Cu chaperone Ccs1): is active in, ISO | located in, IEA
- coa5 (cytochrome c oxidase assembly protein Coa5): located in, ISS; IEA
- cox17 (cytochrome C oxidase copper chaperone Cox17): is active in, IBA | located in, IEA; ISS
- cox19 (Cu chaperone): is active in, IBA | located in, ISS; IEA
- cyc3 (cytochrome c heme lyase): is active in, ISO | located in, ISS; IEA
- cym1 (metalloendopeptidase): located in, ISS; IEA
- dre2 (anamorsin family protein): is active in, ISO | located in, IEA
- erv1 (sulfhydryl oxidase): is active in, ISO | located in, ISS; IEA
- mcp60 (protein Mcp60): is active in, IDA (existence overlaps cellular response to oxidative stress) PMID:22139357; IDA (existence overlaps single-celled organism vegetative growth phase) PMID:22139357
- mdm35 (protein Mdm35): is active in, ISO; IBA
- mix23 (protein mix23): is active in, ISO PMID:32826315 | located in, IEA
- msp1 (dynamin family GTPase Msp1): is active in, IDA PMID:15710398; IDA PMID:19567474 | located in, IEA
- sty1 (mitogen-activated protein kinase Sty1): is active in, IDA (existence overlaps cellular response to oxidative stress) PMID:22139357
- ups1 (phosphatidic acid transfer protein Ups1): is active in, IBA | located in, IEA; ISS PMID:16754953

Genes annotated directly: is active in, ISO (6):
mix17 sod1 ndk1 cyt2 cmc2 cmc1

Genes annotated directly: is active in, IBA (5):
- hot13 (protein TIM chaperone)
- hot15 (protein TIM chaperone)
- mia40 (disulfide relay system thiol oxidase subunit Mia40)
- rib3 (3,4-dihydroxy-2-butanone 4-phosphate synthase)
- rib4 (6,7-dimethyl-8-ribityllumazine synthase)

Genes annotated directly: is active in, IBA | located in, IEA (5):
- coa6 (cytochrome c oxidase subunit VIb related protein)
- coa4 (respiratory chain complex assembly protein)
- ups2 (phosphatidic acid transfer protein Ups2)
- cyc1 (cytochrome c)
- cmc4 (protein Cmc4)

Further genes annotated to more specific terms (4):
tim10, tim13, tim8, tim9

Identifier: GO:0005758
Synonyms: mitochondrial envelope lumen
Parent terms: is a organelle envelope lumen; part of mitochondrial envelope
Child terms with annotated genes: mitochondrial intermembrane space chaperone complex (4)
